Organism: Homo sapiens
Source: ChEA3 tissue library, liver
Content: genes co-expressed with the factor in samples of this tissue

Co-expressed genes (300):
RP11-705C15.2, CAPZA1, GZMOP, RP11-95M15.2, STK17B, RP3-388M5.8, TMEM71, HSF2, PIK3CG, WDSUB1, RLN2, PRKCQ, IGHV4OR15-8, RP11-1252D15.1, KLRC4-KLRK1, RP11-1079K10.1, ARL6IP6, SDR42E2, ZNF836, B4GALNT2P1, TOX, RPL23AP56, ASF1A, RP11-795A2.3, CASP3,
DCK, YPEL5, TMEM50A, ELF1, POU5F1P6, ZNF420, PPP2R3C, RP11-430L17.1, RP11-167N4.4, MED15P6, IFNL1, RNF138, COMMD8, RAP1B, EIF4E, H3-3B, STARD3NL, ZNF430, MYLIP, TRGV10, TRDV3, DUSP11, ZNF14, RP11-745I13.1, RNF6,
TRBJ1-1, TRBJ2-3, TRDJ1, SPATA31D2P, SEPTIN7, SACM1L, GNGT2, TRGV9, CD96, MARCHF7, COPS4, PES1P2, RP11-294C11.5, RP11-1094M14.7, TRGJP1, CRIPTOP4, CTD-2320J21.1, PDCD10, MAD2L1BP, CNEP1R1, CHIC2, OSTF1, SDAD1P1, AOAH, TRGJP2,
PMAIP1, OR1A2, ARMC2, KLRC3, TMSB4X, FGFR1OP2, TAF7, RP11-7D5.2, STK17A, RAP1GDS1, TRBJ1-3, TRBJ2-4, CELF2, CDKN2AIP, TEX28, RAB8B, TMX1, GYG1, VPS4B, TRBJ1-4, ANXA2R, B2M, TLE4, ING3, TMIGD2,
IPCEF1, RP3-520B18.1, RP11-452K12.6, AMZ2, SRSF7, RP11-848P1.7, RP11-33E15.1, TRBJ2-1, MOB1A, TRBJ2-2P, CBFB, FOS, ALOX5AP, RPL5P13, ZNF256, BNIP2, RPL21P127, KLRB1, CTC-303L1.1, AC004824.1, AC004824.2, ZMYM5, UQCRHP3, ZNF354C, ZNF17,
H3-5, STK4, SPRTN, CYRIB, CNOT7, PEBP1P3, CDC42SE2, ATG5, TBCC, RO60, SASH3, ZNF487, ZNF567, PPP1R12A, TRBJ2-2, FYTTD1, STN1, RCBTB2, WDR95P, SELENOT, DNAJB14, STAM, ODF4, FYN, CMC1,
ZNF800, PWWP2AP1, RP11-366M4.11, CWC22, RP4-725K1.1, ZNF709, WDFY1, PRIMPOL, ARL6IP5, ZNF677, CAB39, AMD1, KATNA1, ZDHHC20P1, TRBJ1-2, TMEM9B, BLZF1, EOMES, TRAV39, USP29, TRBC1, ZUP1, WIPF1, RESF1, ZNF85,
TNFAIP8, ACTR10, TRBJ1-6, SRFBP1, APBA2, AC107982.4, RCHY1, SIGLEC17P, RP11-742D12.1, RP11-30P21.2, MBNL1, KLRC1, MAP4K5, ARHGAP9, RP11-23J18.1, CCL3, GNAI2P1, TTC24, PARP8, ZNF962P, PACC1, RP11-354B3.1, PDCD4, ZNF501, SLAMF6,
RP3-340H11.2, GPR65, SYK, LPXN, C1GALT1, FLI1, KIR3DP1, MYL12A, GLIPR2, AP1B1P1, BIN2, PIK3CD, NDUFA5P3, C8orf44-SGK3, PTPN4, AMZ2P1, NSMCE3, AC011999.1, TMEM247, ZNF184, DUSP2, CD69, ZSCAN12, ZFP82, RPL38P4,
RSBN1, ARF6, WBP1LP1, IRAG2, ZNF830, EVI2A, AC093716.1, TRDJ4, IL16, PSG6, BTBD6P1, YWHAZ, RP11-493E3.2, RBM18, CTAGE14P, TRGJP, ZNF285, UBA3, OSTM1, PTPRC, TOMM20P2, STAU2, PYHIN1, NEFHP1, GZMK,
ARPC5, PRMT2, CD244, RCSD1, TRGC2, RGS1, IL12RB2, RASA2, SFT2D1, JKAMP, LCK, RP11-140K17.2, GPR18, NPM1P32, CLEC2B, FCMR, CTC-550B14.10, DUSP1, CTD-2160D9.1, RP11-44F14.4, ABI1, GIMAP6, TMPOP2, ZNF543, RPL21P123,
ZNF880, ETAA1, ARB2A, SAMD3, RP4-738P11.4, TRAF3IP3, LAT, RAP2B, METTL9, METTL25, TRIM61, SAXO6, MTF2, YR211F11.2, YPEL1, KLRF1, SAMTOR, CTC-535M15.1, MOB4, RP11-674I16.1, GIMAP1-GIMAP5, SH2D1A, CXCR6, CAP1, SIRPD

Transcription factor: ZNF879 (zinc finger protein 879)
